# GO0032862 activation of rho gtpase activity

Organism: Homo sapiens
Source: miEAA, miRWalk GO mature

microRNAs (14):
- hsa-miR-193b-3p
- hsa-miR-132-3p
- hsa-miR-106b-5p
- hsa-miR-26b-5p
- hsa-miR-32-5p
- hsa-miR-27a-3p
- hsa-miR-30c-5p
- hsa-miR-215-5p
- hsa-miR-378a-5p
- hsa-miR-192-5p
- hsa-miR-320a-3p
- hsa-miR-96-5p
- hsa-miR-335-5p
- hsa-miR-23b-3p
